# Norum disease

Organism: Rattus norvegicus
Source: Alliance of Genome Resources disease annotations
Evidence codes: IEA electronic annotation

An autosomal recessive disorder of lipoprotein metabolism caused by mutation of LECITHIN CHOLESTEROL ACYLTRANSFERASE gene. It is characterized by low HDL-cholesterol levels, and the triad of CORNEAL OPACITIES; HEMOLYTIC ANEMIA; and PROTEINURIA with renal failure.

Associated genes (1):
- Lcat (lecithin cholesterol acyltransferase): implicated via orthology, IEA based on LCAT (Hsa), Lcat (Mmu)

Identifier: DOID:1391
Synonyms: alpha LCAT deficiency; alpha Lecithin Cholesterol Acyltransferase Deficiency; dyslipoproteinemic corneal dystrophy; FED; Fish Eye Disease; LCATA Deficiencies
Parent terms: is a hypolipoproteinemia; is a Hypoalphalipoproteinemias
